Organism: Caenorhabditis elegans
Source: WormEnrichr library Coexpression Predicted GO Biological Process 2018
Set type: genes predicted for the term from their co-expression with genes already linked to it

Genes (200):
aap-1, acly-2, ani-1, ani-2, apc-1, apc-17, aspm-1, athp-2, atl-1, atm-1, C01F1.6, C17G10.1, catp-6, cdc-48.1, cec-10, ced-3, cgh-1, chl-1, cin-4, cku-70, clk-2, cmtr-1, coh-4, cpb-3, cpg-1,
crml-1, cua-1, cye-1, cyp-31A2, cyp-31A3, czw-1, dagl-2, depd-5, dhc-1, dna-2, dog-1, drp-1, ect-2, eel-1, efa-6, egg-4, egl-45, ego-1, elli-1, elpc-1, eri-1, F25G6.9, F26F2.7, F44E7.4, F52C6.3,
gex-3, gfat-2, gla-3, gld-1, gld-3, gld-4, glh-2, glp-1, gon-4, gpa-16, hcp-1, hcp-2, hcp-4, him-1, him-17, him-6, hira-1, hrde-1, hsr-9, htp-3, icp-1, ima-1, ima-2, imb-3, ints-1,
ints-2, isw-1, K12D12.5, kca-1, kin-4, klp-18, klp-19, let-363, let-711, let-765, let-99, lex-1, lin-5, luc-7L3, M04F3.5, mdt-17, mel-28, met-2, mlst-8, mre-11, mrp-4, mrp-7, msh-2, msh-5, msh-6,
mut-14, mut-7, natc-1, nfx-1, nmy-2, nos-1, nos-3, npp-10, npp-14, npp-15, npp-21, npp-3, npp-6, npp-7, npp-8, npp-9, ntl-2.2, ocrl-1, orc-1, par-3, par-4, parg-1, pgap-1, pms-2, pold-1,
pole-1, polq-1, prg-1, prp-8, psme-4, puf-3, puf-5, puf-8, R05D3.12, rad-50, rcor-1, rde-1, rga-3, rict-1, rme-2, rnp-8, rod-1, rpn-1, rpn-2, rrf-3, rtel-1, sart-3, scc-1, scc-2, scc-3,
sdha-2, sel-5, sep-1, set-9, sin-3, sinh-1, smc-4, smg-3, smgl-1, smgl-2, spd-5, sqv-5, sqv-6, srgp-1, such-1, T05H10.1, T16G12.6, taf-6.2, tat-3, tbc-2, tbcd-1, tbck-1, tim-1, top-3B, tpp-2,
tra-2, trr-1, uba-1, uba-2, ubr-1, ubr-5, ufd-3, usip-1, usp28, vha-7, vps-11, vps-16, vps-18, vps-35, wago-4, wee-1.3, wrn-1, xpc-1, xpd-1, xpf-1, Y57A10A.31, ZK973.1, znfx-1, zwl-1, zyg-9

Gene set: response to UV (GO:0009411)
